Chronic cough
Homo sapiens, Human Phenotype Ontology gene annotations

A persistent cough, defined as a cough lasting longer than eight weeks in adults or longer than four weeks in children.

Identifier: HP:0034315
Parent terms: is a Cough

Genes with this phenotype in their diseases (6):
- AGR2 (anterior gradient 2, protein disulphide isomerase family member): respiratory infections, recurrent, and failure to thrive with or without diarrhea (OMIM:620233, 5/13)
- CFAP74 (cilia and flagella associated protein 74): ciliary dyskinesia, primary, 49, without situs inversus (OMIM:620197, 2/2)
- DAW1 (dynein assembly factor with WD repeats 1): ciliary dyskinesia, primary, 52 (OMIM:620570, 1/4)
- DNAAF4 (dynein axonemal assembly factor 4): primary ciliary dyskinesia 25 (OMIM:615482, 1/12)
- FLT3LG (fms related receptor tyrosine kinase 3 ligand): immunodeficiency 125 (OMIM:620926, 1/1)
- RELB (RELB proto-oncogene, NF-kB subunit): immunodeficiency 53 (OMIM:617585, 3/3)
